ARX (Homo sapiens): relations recorded in curated interaction databases

ARX interacts with ACTN1 (IntAct/BioGRID) [PMID 21653829]; ACTN2 (IntAct/BioGRID) [PMID 21653829]; AP2A1 (IntAct/BioGRID) [PMID 26496610]; APOB (IntAct/BioGRID) [PMID 26496610]; CD99L2 (IntAct/BioGRID) [PMID 26496610]; CLINT1 (IntAct/BioGRID) [PMID 26496610]; CLTA (IntAct/BioGRID) [PMID 26496610]; CLTB (IntAct/BioGRID) [PMID 26496610]; CLTC (IntAct/BioGRID) [PMID 26496610]; CYFIP1 (IntAct/BioGRID) [PMID 26496610]; CYTIP (IntAct/BioGRID) [PMID 21653829]; DNM2 (IntAct/BioGRID) [PMID 21653829]; GTSE1 (IntAct/BioGRID) [PMID 26496610]; IPO13 (IntAct/BioGRID) [PMID 21653829]; KLC2 (IntAct/BioGRID) [PMID 26496610]; MIGA1 (IntAct/BioGRID) [PMID 26496610]; MRRF (IntAct/BioGRID) [PMID 26496610]; NELL2 (IntAct/BioGRID) [PMID 21653829]; PHF8 (IntAct) [PMID 34356104]; PICK1 (IntAct/BioGRID) [PMID 21653829]; PIK3C2A (IntAct/BioGRID) [PMID 26496610]; PKM (IntAct/BioGRID) [PMID 21653829]; RBM4 (IntAct/BioGRID) [PMID 26496610]; SEC16A (IntAct/BioGRID) [PMID 26496610]; SETD2 (IntAct/BioGRID) [PMID 21653829].
ARX interacts with STK39 (IntAct/BioGRID) [PMID 26496610]; TACC3 (IntAct/BioGRID) [PMID 26496610]; TLE5 (IntAct/BioGRID) [PMID 21653829].